# GOBP_ANTEROGRADE_DENDRITIC_TRANSPORT

Organism: Mus musculus
Source: MSigDB 2026.2.Mm, GO biological process

anterograde dendritic transport

Members (14):
Kif3b, Septin9, Kifc2, Kif5a, Rab17, Flot2, Kif1a, Kif5b, Kif5c, Stau2, Kif17, Stau1, Kifap3, Kif3a

Exact source: GO:0098937
